CGE_285, allen brain
Homo sapiens, Human Reference Atlas ASCT+B tables

Located in: gray matter of forebrain
Organ: allen brain
References: Siletti, Kimberly et al. 2022. "Transcriptomic diversity of cell types across the adult human brain." bioRxiv. https://doi.org/10.1101/2022.10.12.511898; https://doi.org/10.1101/2022.10.12.511898

Gene markers (2):
- PENK (proenkephalin)
- VIP (vasoactive intestinal peptide)
